Organism: Homo sapiens
Source: Harmonizome dataset GO Biological Process Annotations 2025
Set type: biological process
Association: gene-biological process associations from curated gene annotations
Measurement: association by literature curation

Genes (37):
ABHD4, ABHD5, ABHD8, ACP6, AGPAT1, AGPAT2, AGPAT3, AGPAT4, AGPAT5, DGKA, DGKB, DGKD, DGKE, DGKG, DGKH, DGKI, DGKK, DGKQ, DGKZ, GNPAT, GPAM, GPAT2, GPAT3, GPAT4, LCLAT1,
LIPH, LIPI, LPCAT1, LPCAT4, LPIN1, PLA2G10, PLA2G2A, PLA2G3, PLA2G6, PLD2, PNPLA3, PRKCSH

Gene set: phosphatidic acid metabolic process
The chemical reactions and pathways involving phosphatidic acid, any derivative of glycerol phosphate in which both the remaining hydroxyl groups of the glycerol moiety are esterified with fatty acids. (Gene Ontology, GO_0046473)
Link: http://amigo.geneontology.org/amigo/term/GO:0046473
